Gene list: PMC7003695-peerj-08-8357-s005.xlsx-Sheet6-Unique Down-Regulated DEGs Of Different MS Stage
Species: Homo sapiens
Database: Enrichr library Rummagene signatures
Study: PMC7003695
Set type: gene sets mined from supplementary tables of open-access papers
Resource: https://rummagene.com/

Labelled down (152):
ADNP2 AFF4 ALAS2 AP1G1 AP3M2 ARHGEF7 ARID2 ASXL1 ATG16L1 ATP8B1 ATXN7 B4GALT1 BMAL1 BTAF1 CASS4 CCDC152 CCNT1 CDK13 CDK17 CENATAC CEP95 CHD1 CHD2 CLK4 CMBL
CPA3 CTNNB1 CXCL1 CXCL2 CXCL3 DBT DEFA5 DLGAP4 DNAJB14 EGR1 EIF2AK3 EML4 FAM133A FAM133B FAM161B FAM185A FBXW12 FHIP2A FLT1 FNIP1 FUS FYRD1 GOLGA4 GPCPD1 GPRASP1
GSPT1 H2BC11 HAUS2 HBA1 HBA2 HBB HBD HBE1 HBG1 HBG2 HNRNPU IKZF5 IL1A ITPKB JMJD1C JMY KLHL24 KRR1 LONRF1 LTF MAP3K2 MED26 MEIOC MS4A3 NDEL1
NECAP1 NFKBID NFKBIZ NKTR NLN NR1D2 OGA PDE4C PDE4D PGAP1 PGF PPP1R16B PRC1 PRPF38B PRR11 PTBP2 RAB12 RBM38 RBM39 REL REV3L RHOH RICTOR RINT1 RLF
RNF125 RORA RSRC2 RUFY2 SAMD4B SCAF4 SERPINB9 SESN2 SFPQ SLC20A1 SLC22A3 SLC25A36 SLC26A6 SMURF1 SNRPA1 SPAG9 SPATA13 SREK1 SRSF11 SRSF4 SYTL3 TAF15 TAF9B TASOR2 TENT2
TENT4A TENT5C TMEM267 TMEM41B TNIK TRA2A TRAPPC10 TSC22D2 TSPYL2 U2AF1 UACA UBXN2A UPP1 USP34 USPL1 WDFY2 YES1 ZBTB11 ZBTB20 ZC3H12D ZFAND6 ZFYVE16 ZMYM2 ZNF292 ZNF451
ZNF878 ZNF880
